Gene list: Yaba monkey tumor virus putative host range protein
Species: Homo sapiens
Database: Enrichr library Virus-Host PPI P-HIPSTer 2020
Set type: human proteins that interact, or are predicted to interact, with a virus or viral protein
Resource: http://phipster.org/

Genes (22):
ARHGEF4 B2M BAG3 BRCA1 CD8A CTNNB1 FN1 GRB2 LILRB1 SFN SRC STAT1 STAT3 TERF1 TERF2 VCAM1 YWHAB YWHAE YWHAG YWHAH YWHAQ YWHAZ
